collateral
Homo sapiens, Harmonizome dataset GeneRIF Biological Term Annotations

Set type: biological term
Association: gene-biological term associations from literature-supported statements describing functions of genes
Measurement: association by literature curation

Genes (27):
- ACE (angiotensin I converting enzyme)
- ADAM10 (ADAM metallopeptidase domain 10)
- ADAM17 (ADAM metallopeptidase domain 17)
- ANGPT1 (angiopoietin 1)
- ANGPT2 (angiopoietin 2)
- APLN (apelin)
- ASS1 (argininosuccinate synthase 1)
- CCL2 (C-C motif chemokine ligand 2)
- COL18A1 (collagen type XVIII alpha 1 chain)
- CTSG (cathepsin G)
- CTSL (cathepsin L)
- CXCR3 (C-X-C motif chemokine receptor 3)
- ELANE (elastase, neutrophil expressed)
- EPO (erythropoietin)
- HIF1A (hypoxia inducible factor 1 subunit alpha)
- IFNB1 (interferon beta 1)
- LOXL1 (lysyl oxidase like 1)
- MMP2 (matrix metallopeptidase 2)
- NFKB1 (nuclear factor kappa B subunit 1)
- NOS3 (nitric oxide synthase 3)
- NPPB (natriuretic peptide B)
- PLA2G7 (phospholipase A2 group VII)
- PLG (plasminogen)
- PON1 (paraoxonase 1)
- PRTN3 (proteinase 3)
- TEK (TEK receptor tyrosine kinase)
- VEGFA (vascular endothelial growth factor A)
